# GMEB2 (glucocorticoid modulatory element binding protein 2)

Organism: Homo sapiens
Source: ChEA3, GTEx co-expression library
Content: the 300 genes whose expression follows the factor's most closely across GTEx samples

Co-expressed genes (300):
KDM4B, PPP1R35, ZNF687, NDOR1, MHENCR, TEPSIN, ZBTB17, ZBTB48, TMUB2, BRPF1, ARID3B, ZNF335, ELL, DHX34, CLK3, TRIM39, CNOT3, PBX4, ZC3H18, CTDP1, TMEM234, UIMC1, TOR2A, LRCH4, PCNX3,
PKNOX1, ZNF746, NFRKB, CSNK1D, ZNF707, CRTC2, ZNF316, NARF, XAB2, CCNK, CHFR, NR6A1, CCDC61, U2AF1L4, RFX1, TSSK3, TRMO, DHX16, AXIN1, BUD13, CCDC9, YY1AP1, TEKTIP1, FAM53C, PHF12,
MBD6, SETDB1, SAP25, TOE1, SLC9A8, TOP3A, DCAF15, MROH1, TRAPPC14, PRMT2IP, PROSER3, BANP, PBX2, MIIP, RNF40, UBXN11, ZNF274, SEMA3F-AS1, OGFOD2, ZNF394, TACC3, LPAR2, ZNF200, PARP8, NSUN7,
MTMR3, MED25, INE1, PPP4C, SF1, AREL1, TRABD, ZFAND2B, RBM23, HIRA, STX5, KRI1, SZT2, VPS16, SGF29, UPF1, CCDC174, EDC3, NAIF1, KDM6B, MTX1, CXorf65, NEK8, KLHDC4, ANKRD13A,
FHIP1B, DUS2, UBN1, POLL, LEMD2, CWF19L1, ZNF384, MC1R, SART1, DUS3L, PLA2G6, WRAP73, METTL23, GMEB1, E4F1, PRR14, CYTH2, ARID3A, CCDC57, STK40, NFYA, POLD1, EFHD2, SUPT20H, DEF6,
GRK6, MXD3, STXBP2, UBOX5-AS1, RAB43, SLC4A5, PFKFB4, TDRD9, GPR132, KNSTRN, INTS15, NT5DC4, ABHD16B, MRTFA, PIAS1, TSSC4, KATNIP, ZSWIM8-AS1, KIF27, RNF31, KLHL36, POLG2, MEI1, ZDHHC18, LRP5L,
AMDHD2, CATIP, RHOF, RAD9A, ADAM8, SYK, ZC3H3, LUCAT1, ESS2, WDR24, APTR, PLAGL2, FGD3, SNIP1, EFCAB8, POLM, C3orf62, YJU2B, ZNF101, GMIP, SYTL3, GALNS, ZNF646, EHMT1, DAXX,
TUBGCP2, ATRIP, TLE3, DEDD, CNOT10, NOC4L, EXOSC4, BCL2L11, CDK11A, ZNF628, SETX, SRPK1, BIN3, CCNJL, SF3A2, XPO6, GPR18, CTC1, RPS6KA1, MDS2, LMBR1L, SALL4, PAPOLG, EHD1, BRD2,
TSEN34, ZNF319, NME8, RALY, NR2C2, TMEM126B, MED26, STK10, DDX27, NSUN5, TBC1D25, HSPBAP1, SP2, KCNJ15, LINC00528, EDC4, ZNF276, ZNF839, ADGRG3, CHIC2, OSER1, SLC45A4, GPANK1, MEPCE, TBC1D10C,
CSNK1G2, VPS37B, ZNF586, METTL25B, USP49, GPR108, PGS1, GPSM3, DALRD3, CDADC1, USP20, ACAP1, BRMS1, SLC26A8, RELT, POLR2K, HBB, C2CD3, GCC1, LIG3, UBR5-DT, BRD4, PIK3CG, DDX56, RECQL5,
SETD1A, NDST2, DEDD2, WAS, R3HCC1L, BCORL1, GATAD2A, XRCC3, RAB6A, ZNF486, ZNF18, ARHGAP9, RAC2, XKR8, ZNF20, FGD5-AS1, SMPD2, AP5B1, SLC30A9, UBE2J2, TRIB1, BAZ2A, MCTP2, GOLIM4, FBXL20,
HBA2, DCTN6, NUP98, PACS1, CPAP, MEFV, USB1, FBF1, MAK, PCIF1, APBA3, EYA3, ZNF513, GTPBP1, CCDC97, UNC119, RAVER1, LINC01970, C3orf86P, RSBN1L, DOK3, RPL32P3, PPCDC, SHKBP1, PSTPIP1
